Nitrogen iModulon
Escherichia coli K-12 MG1655, iModulonDB, dataset precise1k

Regulator: Nac
Function: Nitrogen metabolism under nitrogen limitation
Category: Uncharacterized
Overlap with the known regulon: precision 44%, recall 54%
Method: independent component analysis of an RNA expression compendium
Expression variance explained: 0.16%

Member genes:
- codB (b0336): cytosine transporter [Nucleotide transport and metabolism]
- cynR (b0338): DNA-binding transcriptional dual regulator CynR [Transcription]
- ybeQ (b0644): Sel1 repeat-containing protein YbeQ
- ompF (b0929): outer membrane porin F [Cell wall/membrane/envelope biogenesis]
- abgR (b1339): putative LysR-type DNA-binding transcriptional regulator AbgR [Transcription]
- feaR (b1384): DNA-binding transcriptional activator FeaR [Transcription]
- ydcS (b1440): putative ABC transporter periplasmic binding protein/polyhydroxybutyrate synthase [Inorganic ion transport and metabolism]
- ydcT (b1441): putative ABC transporter ATP-binding protein YdcT [Inorganic ion transport and metabolism]
- ydcU (b1442): putative ABC transporter membrane subunit YdcU [Inorganic ion transport and metabolism]
- ydcV (b1443): putative ABC transporter membrane subunit YdcV [Inorganic ion transport and metabolism]
- patD (b1444): gamma-aminobutyraldehyde dehydrogenase [Energy production and conversion]
- yedL (b1932): putative acetyltransferase YedL [Transcription]
- shiA (b1981): shikimate:H(+) symporter [Inorganic ion transport and metabolism]
- nac (b1988): DNA-binding transcriptional dual regulator Nac [Transcription]
- gabD (b2661): NADP(+)-dependent succinate-semialdehyde dehydrogenase [Energy production and conversion]
- gabT (b2662): 4-aminobutyrate aminotransferase GabT [Amino acid transport and metabolism]
- gabP (b2663): 4-aminobutyrate:H(+) symporter [Amino acid transport and metabolism]
- glaR (b2664): DNA-binding transcriptional repressor CsiR [Transcription]
- guaD (b2883): guanine deaminase [Nucleotide transport and metabolism]
- serA (b2913): phosphoglycerate dehydrogenase [Amino acid transport and metabolism]
- ygiL (b3043): putative fimbrial protein YgiL [Cell motility]
- gltB (b3212): glutamate synthase subunit GltB [Amino acid transport and metabolism]
- gltD (b3213): glutamate synthase subunit GltD [Energy production and conversion]
- nanA (b3225): N-acetylneuraminate lyase [Coenzyme transport and metabolism]
- gspC (b3324): Type II secretion system protein GspC [Intracellular trafficking, secretion, and vesicular transport]
- gspE (b3326): Type II secretion system protein GspE [Cell motility]
- yrhB (b3446): putative heat shock chaperone [Function unknown]
- yhjE (b3523): putative transporter YhjE [Inorganic ion transport and metabolism]
- asnA (b3744): asparagine synthetase A [Nucleotide transport and metabolism]
- cycA (b4208): serine/alanine/glycine/cycloserine:H(+)symporter [Amino acid transport and metabolism]
- ghxQ (b4464): guanine/hypoxanthine transporter GhxQ [Function unknown]
- ymdG (b4737): protein YmdG
